# l-ascorbic acid metabolic process

Organism: Homo sapiens
Source: Harmonizome dataset GO Biological Process Annotations
Set type: biological process
Association: gene-biological process associations from curated gene annotations
Measurement: association by literature curation

The chemical reactions and pathways involving L-ascorbic acid, (2R)-2-[(1S)-1,2-dihydroxyethyl]-4-hydroxy-5-oxo-2,5-dihydrofuran-3-olate; L-ascorbic acid is vitamin C and has co-factor and anti-oxidant activities in many species. (Gene Ontology, GO_0019852)

Genes (11):
- SLC2A3 (solute carrier family 2 member 3)
- GCLC (glutamate-cysteine ligase catalytic subunit)
- SLC23A1 (solute carrier family 23 member 1)
- AKR1A1 (aldo-keto reductase family 1 member A1)
- GSTO2 (glutathione S-transferase omega 2)
- SLC2A1 (solute carrier family 2 member 1)
- GSTO1 (glutathione S-transferase omega 1)
- SLC23A2 (solute carrier family 23 member 2)
- RGN (regucalcin)
- CYB5A (cytochrome b5 type A)
- CYB5R3 (cytochrome b5 reductase 3)

Link: http://amigo.geneontology.org/amigo/term/GO:0019852
